Kinase: PDGFRB (platelet derived growth factor receptor beta)
Organism: Homo sapiens
Source: PTMsigDB
Category: kinase substrate sites from in vitro kinase-to-phosphosite screens

Substrates and sites (36):
- BCLAF1 (BCL2 associated transcription factor 1): Y509; Y784
- CASC3 (CASC3 exon junction complex subunit): Y263
- CCDC86 (coiled-coil domain containing 86): Y109
- CDK13 (cyclin dependent kinase 13): Y399
- CHERP (calcium homeostasis endoplasmic reticulum protein): Y903
- ERP29 (endoplasmic reticulum protein 29): Y66
- GADD45GIP1 (GADD45G interacting protein 1): Y166
- GEMIN6 (gem nuclear organelle associated protein 6): Y15
- H3-5 (H3.5 histone): Y41
- HMGB1 (high mobility group box 1): Y16
- HNRNPM (heterogeneous nuclear ribonucleoprotein M): Y64
- LMNA (lamin A/C): Y45
- MTPN (myotrophin): Y21
- MYO1E (myosin IE): Y961
- NAA80 (N-alpha-acetyltransferase 80, NatH catalytic subunit): Y271
- PALLD (palladin, cytoskeletal associated protein): Y731
- PARD3 (par-3 family cell polarity regulator): Y1043
- PDGFRB (platelet derived growth factor receptor beta): Y751; Y678; Y683; Y934
- PDLIM1 (PDZ and LIM domain 1): Y321
- PDLIM5 (PDZ and LIM domain 5): Y148
- PLEKHA5 (pleckstrin homology domain containing A5): Y328
- PSMC5 (proteasome 26S subunit, ATPase 5): Y113
- RBM3 (RNA binding motif protein 3): Y118; Y127
- RNPS1 (RNA binding protein with serine rich domain 1): Y168
- ROBO1 (roundabout guidance receptor 1): Y1014
- RPS26 (ribosomal protein S26): Y62
- SAP30BP (SAP30 binding protein): Y149
- SDAD1 (SDA1 domain containing 1): Y483
- SNAP29 (synaptosome associated protein 29): Y44
- SNRNP70 (small nuclear ribonucleoprotein U1 subunit 70): Y146
- SRSF2 (serine and arginine rich splicing factor 2): Y3
- SRSF9 (serine and arginine rich splicing factor 9): Y214
- TJP1 (tight junction protein 1): Y1281
- UPF3B (UPF3B regulator of nonsense mediated mRNA decay): Y117
- UQCC2 (ubiquinol-cytochrome c reductase complex assembly factor 2): Y30
- YTHDF2 (YTH N6-methyladenosine RNA binding protein F2): Y37
